adenylate cyclase activity (GO:0004016)
Homo sapiens, miEAA, GO Annotations indirect mature

microRNAs (136):
- hsa-miR-4318
- hsa-miR-6798-5p
- hsa-miR-1246
- hsa-miR-6499-3p
- hsa-miR-3943
- hsa-miR-4789-5p
- hsa-miR-4262
- hsa-miR-410-3p
- hsa-miR-1273h-5p
- hsa-miR-7157-5p
- hsa-miR-190a-3p
- hsa-miR-6514-3p
- hsa-miR-96-5p
- hsa-miR-3189-3p
- hsa-miR-4659a-5p
- hsa-miR-331-3p
- hsa-miR-634
- hsa-miR-4659b-5p
- hsa-miR-6769b-3p
- hsa-miR-607
- hsa-miR-593-5p
- hsa-miR-6825-5p
- hsa-miR-181b-5p
- hsa-miR-4776-3p
- hsa-miR-181c-5p
- hsa-let-7d-5p
- hsa-miR-7111-5p
- hsa-miR-6879-3p
- hsa-miR-6516-5p
- hsa-miR-3944-5p
- hsa-miR-5698
- hsa-miR-1909-3p
- hsa-miR-483-3p
- hsa-miR-185-3p
- hsa-miR-212-5p
- hsa-miR-4716-3p
- hsa-miR-7156-3p
- hsa-miR-4714-5p
- hsa-miR-3911
- hsa-miR-744-3p
- hsa-miR-3177-3p
- hsa-miR-6832-3p
- hsa-miR-7114-5p
- hsa-miR-504-3p
- hsa-miR-7-5p
- hsa-miR-5047
- hsa-miR-500b-3p
- hsa-miR-3671
- hsa-miR-6890-3p
- hsa-miR-5011-5p
- hsa-miR-214-5p
- hsa-miR-124-3p
- hsa-miR-7847-3p
- hsa-miR-3190-3p
- hsa-miR-4423-5p
- hsa-miR-6794-5p
- hsa-miR-874-3p
- hsa-miR-98-5p
- hsa-miR-181d-5p
- hsa-miR-877-3p
- hsa-miR-6833-5p
- hsa-miR-1277-5p
- hsa-miR-8076
- hsa-miR-193b-3p
- hsa-miR-320a-3p
- hsa-miR-4430
- hsa-miR-5089-3p
- hsa-miR-4723-5p
- hsa-miR-6885-3p
- hsa-miR-1225-3p
- hsa-miR-302f
- hsa-miR-1343-5p
- hsa-miR-1296-5p
- hsa-miR-143-5p
- hsa-miR-4436b-5p
- hsa-miR-6797-5p
- hsa-miR-99a-5p
- hsa-miR-4753-5p
- hsa-miR-5590-5p
- hsa-miR-6132
- hsa-miR-6515-5p
- hsa-miR-3157-3p
- hsa-miR-6886-3p
- hsa-miR-6773-3p
- hsa-miR-211-5p
- hsa-miR-3183
- hsa-miR-3616-3p
- hsa-miR-3922-5p
- hsa-miR-4656
- hsa-miR-718
- hsa-miR-3652
- hsa-miR-1301-3p
- hsa-miR-3201
- hsa-miR-5004-5p
- hsa-miR-423-3p
- hsa-miR-7106-5p
- hsa-miR-744-5p
- hsa-miR-7154-3p
- hsa-miR-6722-3p
- hsa-miR-4685-3p
- hsa-miR-4508
- hsa-miR-6870-5p
- hsa-miR-33b-5p
- hsa-miR-938
- hsa-miR-1249-5p
- hsa-miR-3135b
- hsa-miR-6501-5p
- hsa-miR-122-5p
- hsa-miR-6736-3p
- hsa-miR-939-5p
- hsa-miR-215-3p
- hsa-miR-338-3p
- hsa-miR-182-5p
- hsa-miR-4791
- hsa-miR-29b-2-5p
- hsa-miR-4723-3p
- hsa-miR-4287
- hsa-miR-6827-5p
- hsa-miR-204-5p
- hsa-miR-335-5p
- hsa-miR-6811-3p
- hsa-miR-877-5p
- hsa-miR-4660
- hsa-miR-181a-5p
- hsa-miR-4310
- hsa-miR-4539
- hsa-miR-4680-5p
- hsa-miR-212-3p
- hsa-miR-10a-5p
- hsa-miR-4448
- hsa-miR-6836-5p
- hsa-miR-4717-5p
- hsa-let-7b-5p
- hsa-miR-4643
- hsa-miR-7111-3p
- hsa-miR-146a-3p
